Ezetimibe
Homo sapiens, DSigDB

Evidence: ChEMBL activity

Targets (1):
- NPSR1 (neuropeptide S receptor 1): Potency 5011.9 nM
